# MKN1

Organism: Homo sapiens
Source: Harmonizome dataset COSMIC Cell Line Gene Mutation Profiles
Set type: cell line
Association: gene-cell line associations by mutation of gene in cell line
Measurement: gene mutation by data aggregation

A immortal human stomach-derived cell line cell that has the characteristics: Potentially differentiatable to both direction of adenomatous and squamous epithelial cells. (Cell Line Ontology, CLO_0050804)

Genes (490):
CMAHP, KRT8, NDUFB9, KANK1, MMP27, HS3ST2, HASPIN, DSP, PPAN-P2RY11, PRDM6, BRIP1, DNAH14, PLXNA1, RREB1, ANKS3, C1QTNF1, BSN, MAST2, PPFIBP1, TNRC6B, PLEC, TLR1, SLIT3, CNTN6, GRIK1,
GPR153, HSPH1, ABCA4, NAPG, ZNF236, SGK2, PRMT8, MYH7, PPP1R3A, ENPP6, KRT78, COL1A2, UGT2B15, LIN28A, DAAM2, CAPN10, TTN, EDEM3, FLYWCH1, KRT32, ADNP, TUBGCP4, IFNA16, PTCD1, BCAN,
SPATS2, MICU3, CTNNA3, LMTK2, CDH17, TRIM37, EVPL, COL7A1, RINT1, TLR3, EPHB1, MAP1B, ING4, PACS1, VCAN, PTPRZ1, KRTAP13-3, NLRP14, RBM23, PFKFB2, CSN2, ELP1, LRP1B, TMEM132C, KRT81,
FOCAD, HSP90B1, KIF1B, OR4D9, PPM1F, MTERF2, FAM182B, CNGB3, SLC8A3, KARS1, ABCA6, RLN1, CNTRL, MYCBP2, EFHB, BIRC6, RNF10, CTNS, ZCCHC7, HAS3, ARHGEF16, BTBD17, RAPGEF2, VILL, PTPN7,
CDC42BPG, MYOT, SLC20A1, SLC9A8, ZNF267, KLF10, PLXNB2, PAX5, HLA-C, PAPPA2, CRYGA, EEPD1, LOXL4, ALG11, OR2M4, ZNF408, CLP1, SPART, CR2, RAG1, PCMTD1, LRRC25, SLC16A10, PABPC3, GTF3C3,
TP53, TMEM175, RBM12B-AS1, POP4, DZIP1, MUC6, LRRC23, JMJD1C, PPP4R2, CPNE8, GABRB3, TAF5, TK2, AKAP10, ALDH18A1, USH2A, MUC5B, FBXW8, P4HA3, TP53INP1, MRPL2, ARVCF, RYR1, ABI3BP, UPP2,
ADAMTS9, ZNF407, ZIM3, SBF1, DTNBP1, ZNF391, OR9A2, ITIH5, COL2A1, MUC5AC, PRPF6, SIGLEC1, FAM47A, DRC7, KRTAP10-6, DHPS, DNAH11, NUTM2F, FSHB, PAK2, MEFV, RSPH10B, FOXK1, MACF1, GGTLC1,
RNF2, NOP14, HSF2, TENM2, SHROOM4, FAM13B, ZSCAN5DP, MUC12, SYNJ2, MSTO1, RAB11FIP1, TULP4, HNRNPD, FRG1BP, POLA1, LHFPL4, INCENP, NUAK2, OR5M3, MYOM1, UTRN, OPLAH, SPNS3, KRT10, LATS2,
SERPINA3, PRDM15, TRAF4, P2RY11, INO80, GSTM2, TECTA, IDH2, KLHL32, CD93, TTC12, ARFGEF3, LILRB2, ADGRV1, SCN7A, SMARCA4, GFOD2, ACSS3, SAFB2, FBXO40, OR51V1, KLHL8, CLCA1, NTSR2, ACY1,
DYNC1I1, SH3TC1, IRS1, ZNF618, HR, SEH1L, DEPDC7, LMO7, TRPM5, ROBO2, CD80, ADGRB3, IQCN, JAML, FSTL5, KLHL13, HOXC8, LIMS2, HEPACAM2, PTGDR, NCOR2, KIF21A, PGA4, ADA2, TRIM24,
TUBB7P, LGALS9B, HSPA1L, MDK, WDR35, MYMK, SNX1, UGT2B10, CYBB, FLG, METAP2, HTR3A, STK10, UBE4B, CACNA1D, GBA2, TRAPPC3L, NRXN3, PGA5, ROCK1, PEX3, ZNF420, PRB2, ZMYND8, PCDHB14,
DST, CBY2, MAP7, MUC16, CLASP2, LMBR1, LRRN2, SMG1, PCDHB8, TNR, WDR36, OR2AG1, NOX3, MYO3A, F5, OR4P4, PLXNB3, SEMA3D, HSP90AB1, HSPG2, OR6P1, KIF7, TLE4, POU3F3, ZZZ3,
PKP3, MST1, SMC3, PDCD11, KANK4, UNK, OR10K1, TRABD, SEMA5A, SYNE1, TUBGCP2, POR, NFATC2, USP22, GPHRB, THSD7B, EIF2B3, VCAM1, SPEN, ARHGAP42, RETSAT, ALDH7A1, ZNF678, ECT2L, FBXO21,
NLRP1, ZMYM6, CPS1, KALRN, TRANK1, HLA-A, BACH1, FBXO9, CRIPAK, LAMB2, PCDHB10, LILRA2, YARS2, CSMD1, MX2, WDFY4, STC2, RIMBP2, PREX1, RIC1, CAND1, AP5Z1, AP3B1, RIPOR3, ABCB9,
MFSD6L, ZNF80, ARAP3, SLC28A3, BARHL2, ANO6, MUC19, KCNMA1, G6PC2, NXPE4, CD22, WNT2B, WDR91, SEC16A, ATF6, CYP2A13, TMEM164, DUOXA1, ADCY9, PTCRA, CMYA5, NEK9, CCDC97, ICE1, RBM15,
PDZRN4, HYDIN, GALNT14, AKR1C2, GSDMA, AUTS2, ELP2, MYO18B, TMPRSS3, COL12A1, SNRNP48, MAP9, ZFP42, H4C5, CLEC14A, ABCA7, SDK1, DAPP1, OTOGL, MINK1, PDE10A, TTF1, AFF3, DPRX, RSPO3,
TNXB, KCNH8, MOGAT3, GDE1, TFCP2L1, PIK3CA, PPRC1, MAP2, LILRB5, AMBP, VCX3B, DCBLD2, ZNF814, SYNGAP1, PAK6, FMO4, PLCH1, FBXW7, OTOG, REV3L, NPNT, SHANK1, RASAL2, SACK1A, AKR7L,
PLEKHN1, WNK2, LEPR, ADCK1, MAP3K14, CDH2, MRPL54, TBX5, TRIB3, PLP2, PDE4D, KLRC2, FAM169A, FBLN1, VIRMA, MUC4, PKHD1L1, NLRP6, CDH10, PDZD2, ADAMTS20, OR1L1, MUCL3, RRP8, NFE2L3,
SMPD4, DGKA, PITRM1, PCGF2, DPT, USP19, NRBP1, TP63, CRTC2, SFXN3, NCKAP1L, CDHR5, WDR62, KIF15, OR2T2, AKR1C1, CPTP, ZNF730, PITPNM2, FAM110B, XRN2, CCDC27, OR52W1, RHOBTB2, SVOPL,
PCDH8, PKN2, MGAM, ATP2A1, ZNF462, EDIL3, NRXN2, RGR, URB1, KMT2C, VKORC1, FZD10, ORC1, PHC3, TBC1D3
